Set: BICR 31
Species: Homo sapiens
Database: Enrichr library DepMap CRISPR GeneDependency CellLines 2023
Set type: genes whose CRISPR knockout reduces the fitness of a cancer cell line
Resource: https://depmap.org/

Genes (274):
CXXC1, CDC42SE1, RMI2, TAF1D, MARK2, UFL1, KLF1, SP1, POLR1G, PDCL3, HJV, PTK2, STAMBP, ZNF687, STARD7, HAPLN2, DCAKD, KLF5, RNF181, CTDNEP1, TIPARP, RAD23A, RNF41, AMBRA1, CTNNA1,
ZFC3H1, PDCD5, SSBP3, OTUD5, TBC1D10C, GATAD2A, COA5, HEXIM1, STX10, TOR2A, TRIM9, PIK3R4, SLC25A28, ZNF658, WDR73, ATXN10, BRCA2, CMIP, MAP4K2, SUGP2, MCMBP, ZC3H13, POLR3D, KRABD5, OR4K1,
MAEA, BARD1, CTTN, OGA, NPEPPS, CS, HNRNPUL2, GON4L, DHX29, SCNM1, NFYA, TMOD4, CNOT9, DYNC1LI2, KIFBP, SOWAHC, AQP7, FLII, PRCC, LIN54, SPATS1, UBE2Z, MAST1, BRAT1, YPEL1,
LMNB1, CERS2, UQCC3, BRMS1, NASP, NPM3, NUP58, EHBP1L1, BRCA1, THEM5, HSPA6, UBE2H, REM1, ITGA3, ZBTB39, ICE2, ANKRD39, ABCC10, HECTD1, VPS37C, MAP3K11, FAM89B, KRTAP4-3, ATP5MC1, DMRTC2,
GPI, SLC16A1, SCGB2A1, SUCO, NAGLU, FBLIM1, ZFP36L1, RAB10, ILK, SAP130, PRPF39, ZNF98, ARPC2, RELA, FANCM, GAS2L2, TM2D2, RILP, FADD, SLC35D1, IMMT, UBE2S, RPL41, REV3L, PCSK9,
ANTXRL, SLC35B2, DNASE2, HNRNPF, TRNAU1AP, TUBB4B, RNF168, NUTM2A, SPINT2, LDLR, PSMD10, LPCAT3, GJB3, MYBPHL, UBA5, ANXA8L1, CRK, IER3IP1, SEPHS2, STAT5A, GGNBP2, KIF2C, WDR83OS, RCOR1, PEAR1,
TTC39C, HK2, L3MBTL1, SOS1, TSFM, METTL15, CACNB3, SCAF1, EFR3A, PSME2, ESCO2, MUS81, ZNF253, EPOP, FOSL1, LYSMD1, CA5A, OR1E2, PCNP, FUBP1, EGFR, CBX1, CNOT11, POLR1D, CCDC12,
ZNF273, AUP1, DAND5, MYBL2, TACC3, OLFML3, LAMTOR4, ZBTB12, DDN, NCKAP1, KIF18B, SCYL1, TWF1, VTI1B, PRDX2, NACC1, PYGM, SLC4A5, MRPL3, HOXC4, TRIP12, BECN1, MXRA7, RASGRP2, WDR26,
ARHGEF7, BLTP2, TRIP13, PEF1, FOXM1, MT1G, PC, AGAP2, PKN2, UFM1, UBR5, RABL2A, REV1, SLC2A1, E2F1, OST4, C3orf38, BIRC6, GCN1, CDK6, PALB2, RTN3, PLEKHM1, PDZK1IP1, DPPA2,
CARM1, HAPLN4, INTS10, SHC1, TAF6L, MIX23, ZNF91, TRMT1, KLHL11, SPAG5, RAB35, TMEM230, KIF22, C1QTNF9B, LRRC37B, TMSB10, RNASE13, NCOA4, TADA2A, MT2A, LCMT1, NFKBIE, ZNF208, RMND5A, ADAM11,
ZNF730, TMEM127, NFATC2IP, TLN1, GMNN, TM7SF2, ARMC6, PCNX3, HMGN1, NAF1, LST1, GJA3, ASIC1, TM2D1, CPAMD8, FIS1, MED25, NSMCE2, YAP1, RHOA, CNGA3, FAM25A, NDE1, SNRPA
